Organism: Homo sapiens
Source: Harmonizome dataset HMDB Metabolites of Enzymes
Set type: metabolite
Association: protein-metabolite associations by manual literature curation
Measurement: association by literature curation

Genes (34):
APOA1, APOA4, APOA5, APOB, APOC3, APOE, CD36, CEL, CES1, CETP, CPT1A, CPT1B, CPT2, DGAT1, DGAT2, LIPA, LIPC, LIPE, LIPF, LIPG, LPL, MGLL, MOGAT1, MOGAT2, MOGAT3,
MTTP, P4HB, PLB1, PNLIP, PNLIPRP1, PNLIPRP2, PNPLA3, PNPLA4, SLC27A1

Set: TG(16:1(9Z)/20:4(8Z,11Z,14Z,17Z)/20:5(5Z,8Z,11Z,14Z,17Z))
Link: http://www.hmdb.ca/metabolites/HMDB48981
